Organism: Sus scrofa
Source: Gene Ontology annotations
Aspect: biological process
Evidence codes: IEA electronic annotation; ISS sequence or structural similarity

Genes annotated directly (4):
- FER (FER tyrosine kinase): involved in, IEA
- DCSTAMP (dendrocyte expressed seven transmembrane protein): involved in, IEA
- CSF1R (colony stimulating factor 1 receptor): involved in, IEA
- PDE2A (phosphodiesterase 2A): involved in, ISS

Further genes annotated to more specific terms (1):
- CSF1 (colony stimulating factor 1)

GO term: cellular response to macrophage colony-stimulating factor stimulus
Any process that results in a change in state or activity of a cell (in terms of movement, secretion, enzyme production, gene expression, etc.) as a result of a macrophage colony-stimulating factor stimulus.
Identifier: GO:0036006
Synonyms: cellular response to M-CSF stimulus; cellular response to macrophage colony-stimulating factor
Parent terms: is a response to macrophage colony-stimulating factor; is a cellular response to cytokine stimulus
Child terms with annotated genes: macrophage colony-stimulating factor signaling pathway (2)
